microRNA set: WDFY3-AS1
Species: Homo sapiens
Database: miEAA, NPInter mature

microRNAs (2):
hsa-miR-130a-3p hsa-miR-377-3p
